cellular response to oxidative stress
Schizosaccharomyces pombe, Gene Ontology annotations

Any process that results in a change in state or activity of a cell (in terms of movement, secretion, enzyme production, gene expression, etc.) as a result of oxidative stress, a state often resulting from exposure to high levels of reactive oxygen species, e.g. superoxide anions, hydrogen peroxide (H2O2), and hydroxyl radicals.

Identifier: GO:0034599
Parent terms: is a response to oxidative stress; is a cellular response to chemical stress
Child terms with annotated genes: cellular response to reactive oxygen species (13)
Aspect: biological process
Evidence codes: IBA biological aspect of ancestor; IEA electronic annotation; IGI genetic interaction; IMP mutant phenotype; ISO sequence orthology

Genes annotated directly (19):
- bcp1 (thioredoxin peroxidase): involved in, IBA; IEA
- pdi2 (ER protein disulfide isomerase Pdi2): involved in, IMP PMID:16850188
- pof14 (F-box protein Pof14): involved in, IMP PMID:17016471
- grx2 (glutaredoxin Grx2): involved in, IGI with grx5 PMID:15796926; IBA
- csx1 (RNA-binding protein Csx1): involved in, IMP PMID:17612531
- cmk2 (MAPK-activated protein kinase Cmk2): involved in, IMP PMID:11886858; IBA
- mxr1 (peptide methionine sulfoxide reductase): involved in, IMP PMID:22245228; IBA; IEA
- srx1 (sulfiredoxin): involved in, IGI with tpx1 PMID:15824112; IBA; IEA
- oxs1 (oxidative stress transcription coactivator/ribosome recycling protein Oxs1): involved in, IMP PMID:27664222
- sro1 (protein sro1): involved in, IMP PMID:18410345
- pmp20 (thioredoxin-related chaperone Pmp20): involved in, IEA; IBA
- srk1 (MAPK-activated protein kinase Srk1): involved in, IMP PMID:12080074; IBA
- lkh1 (dual-specificity): involved in, IMP PMID:14623292; IMP PMID:17612531
- tdh1 (glyceraldehyde-3-phosphate dehydrogenase Tdh1): involved in, IMP PMID:18406331; IMP PMID:24255738
- sty1 (mitogen-activated protein kinase Sty1): involved in, IMP PMID:11886858; IMP PMID:12080074; IMP PMID:22139357; IBA
- plg7 (1-alkyl-2-acetylglycerophosphocholine esterase): involved in, IMP PMID:18489912
- ptc4 (mitochondrial serine/threonine protein phosphatase PP2C catalytic subunit Ptc4): involved in, IMP PMID:22139357
- pap1 (DNA-binding transcription factor, oxidative stress-responsive Pap1/Caf3): involved in, IMP PMID:27664222; IMP PMID:9585505; IEA
- uba42 (thiosulfate sulfurtransferase): involved in, ISO

Genes annotated directly: involved in, IEA (4):
lon1 eos1 sod1 tpx1

Genes annotated directly: involved in, IBA (9):
cmk1, gpx1, grx1, grx3, mxr2, nce103, pgr1, pos5, SPOM_SPCC4B3.06C

Further genes annotated to more specific terms (8):
ctt1, trr1, but1, SPOM_SPBC16A3.14, trx1, SPOM_SPBC3H7.04, gst3, sod2
